Curated Gene Ontology annotations of one organism
Evidence codes: IDA direct assay

extracellular region (cellular component, GO:0005576)
- cp-20k (Cement protein 20): located in, IDA PMID:18021251; located in, IDA PMID:11368778

multicellular organism adhesion (biological process, GO:0022608)
- cp-20k: involved in, IDA PMID:11368778; involved in, IDA PMID:18021251

Organism: Megabalanus rosa
